Relations of Homo sapiens PRKRIP1 in MSigDB transcription factor motif sets, through Pathway Commons

PRKRIP1 has its expression controlled by ELF1; ETS2; GFI1; LEF1; POU2F1.